Organism: Homo sapiens
Source: DisGeNET, all sources
Class: Disease or Syndrome

Score 0.3 or more (6):
- CLCN2 (chloride voltage-gated channel 2)
- CYP11B2 (cytochrome P450 family 11 subfamily B member 2)
- CYP11B1 (cytochrome P450 family 11 subfamily B member 1)
- CACNA1D (calcium voltage-gated channel subunit alpha1 D)
- ATP1A1 (ATPase Na+/K+ transporting subunit alpha 1)
- ATP2B3 (ATPase plasma membrane Ca2+ transporting 3)

Score 0.1 to 0.3 (8):
- CACNA1H (calcium voltage-gated channel subunit alpha1 H)
- CLCNKB (chloride voltage-gated channel Kb)
- SLC12A3 (solute carrier family 12 member 3)
- KCNJ5 (potassium inwardly rectifying channel subfamily J member 5)
- NR3C2 (nuclear receptor subfamily 3 group C member 2)
- POMC (proopiomelanocortin)
- REN (renin)
- FAM131A (family with sequence similarity 131 member A)

Score below 0.1, mostly text-mined (68):
- AGTR1 (angiotensin II receptor type 1)
- AGT (angiotensinogen)
- FLNB (filamin B)
- ENPEP (glutamyl aminopeptidase)
- CTNNB1 (catenin beta 1)
- PTH (parathyroid hormone)
- ARMC5 (armadillo repeat containing 5)
- ATM (ATM serine/threonine kinase)
- CRY1 (cryptochrome circadian regulator 1)
- CYP17A1 (cytochrome P450 family 17 subfamily A member 1)
- EDN1 (endothelin 1)
- NR5A1 (nuclear receptor subfamily 5 group A member 1)
- HSD3B2 (hydroxy-delta-5-steroid dehydrogenase, 3 beta- and steroid delta-isomerase 2)
- KCNK5 (potassium two pore domain channel subfamily K member 5)
- SLC33A1 (solute carrier family 33 member 1)
- ADIPOQ (adiponectin, C1Q and collagen domain containing)
- PGR-AS1 (PGR antisense RNA 1)
- ADD1 (adducin 1)
- AGTR2 (angiotensin II receptor type 2)
- NR0B1 (nuclear receptor subfamily 0 group B member 1)
- APOA1 (apolipoprotein A1)
- ATF3 (activating transcription factor 3)
- CASP1 (caspase 1)
- SCARB1 (scavenger receptor class B member 1)
- CD44 (CD44 molecule (IN blood group))
- CDKN1C (cyclin dependent kinase inhibitor 1C)
- CPA1 (carboxypeptidase A1)
- CRY2 (cryptochrome circadian regulator 2)
- CYP21A2 (cytochrome P450 family 21 subfamily A member 2)
- SLC26A2 (solute carrier family 26 member 2)
- GCG (glucagon)
- GNAS (GNAS complex locus)
- GNRH1 (gonadotropin releasing hormone 1)
- GNRHR (gonadotropin releasing hormone receptor)
- HSD3B1 (hydroxy-delta-5-steroid dehydrogenase, 3 beta- and steroid delta-isomerase 1)
- KCNK3 (potassium two pore domain channel subfamily K member 3)
- KNG1 (kininogen 1)
- KRAS (KRas proto-oncogene, GTPase)
- LGALS3 (galectin 3)
- LHCGR (luteinizing hormone/choriogonadotropin receptor)
- CYP4F3 (cytochrome P450 family 4 subfamily F member 3)
- MC2R (melanocortin 2 receptor)
- MSR1 (macrophage scavenger receptor 1)
- MT3 (metallothionein 3)
- NHS (NHS actin remodeling regulator)
- NPPA (natriuretic peptide A)
- SERPINE1 (serpin family E member 1)
- PCP4 (Purkinje cell protein 4)
- PRKACA (protein kinase cAMP-activated catalytic subunit alpha)
- PTX3 (pentraxin 3)
- RET (ret proto-oncogene)
- SCNN1B (sodium channel epithelial 1 subunit beta)
- SIAH1 (siah E3 ubiquitin protein ligase 1)
- CHST3 (carbohydrate sulfotransferase 3)
- SRA1 (steroid receptor RNA activator 1)
- ATP6AP2 (ATPase H+ transporting accessory protein 2)
- APBB3 (amyloid beta precursor protein binding family B member 3)
- UTS2 (urotensin 2)
- PMPCA (peptidase, mitochondrial processing subunit alpha)
- VPREB3 (V-set pre-B cell surrogate light chain 3)
- KCNK9 (potassium two pore domain channel subfamily K member 9)
- LGALS14 (galectin 14)
- NGB (neuroglobin)
- PPP1R2C (PPP1R2 family member C)
- MTDH (metadherin)
- NLRP3 (NLR family pyrin domain containing 3)
- MIR21 (microRNA 21)
- MIR375 (microRNA 375)

Disease: Conn Syndrome
UMLS: C1384514
